HG3
Homo sapiens, Harmonizome dataset DepMap CRISPR Gene Dependency

B-Lymphoblastic Leukemia/Lymphoma cell line (Cancer Dependency Map)

Link: https://depmap.org/portal/cell_line/ACH-001520
Set type: cell line
Association: gene-cell line associations by sensitivity of cell line to gene knockdown
Measurement: relative cell proliferation

Genes (921):
GPR183 KCNV2 KRT2 HIF3A APBA3 ZMYND15 CXCR6 OR5C1 MGAT5 PABPN1L NKIRAS2 HGFAC CD164L2 CBARP AUTS2 MAGEA4 TGDS EMP2 CCDC83 METTL2A CD81 SHD BATF ODF4 DENND6A
KRT80 CTSD NADK2 LRWD1 PWWP3A FIZ1 GFOD1 XG LINS1 KRT15 TAAR1 GFRA3 TMEM190 DOCK2 ARID3C THAP8 SYK ACCSL OXSR1 IL11RA TOX2 TMEM176A MAGEC2 PACC1 NCR3LG1
ENO3 ICAM3 NCKAP1L NPTXR KIR3DL2 TMEM62 GALNT10 DPYSL3 HAT1 SLC35G5 KIAA0232 GGT5 POU5F1 ITSN2 HLTF NLRP2 EPO MGST3 MARCHF8 KSR1 HDC CPB1 IFITM5 BLVRA SCN1A
RALGAPB MCF2L2 CALHM3 JARID2 SPIDR SLC13A4 TSHZ2 REPIN1 C1QTNF2 OSGIN1 BATF3 BARHL1 COA8 HDX CAPN7 ORMDL3 PLEKHA3 PCDHGC5 RBPJ S1PR1 ASCL1 CHST3 SNN SH3BP2 ATP1A3
GDI2 GPR174 ENTPD1 SHMT2 ANKRA2 MSI1 GLT1D1 ANP32A XCL2 GABRB2 KRTAP12-2 PERP SPI1 NR6A1 AGTR1 FOXN4 FCHO1 ITPR1 ERICH4 LIME1 SCYL2 GPX2 PPOX SPANXN1 EML3
IL12B EPN1 DERA HTR2B RPS27L MTR SIM1 CYB5R5 SAPCD1 BZW1 WIPF2 PAX5 FAM76A PROSER1 TSLIG3A SHCBP1L CYP2D6 CFC1B DEDD2 SNX33 CTNS P2RX1 CD40 SPIN3 KDM4B
CIMIP1 BBS12 EPB41L4A STMN3 SCN3B OR51I1 ICOSLG LUZP4 SLC16A11 CLPSL1 ATP5IF1 ZNF366 POU2AF1 RETREG1 ITGB4 MOB1A KRTAP10-8 ALDH18A1 TG EPB42 ADGRB2 OR8H2 ZNF680 SOBP ASPRV1
DNAI1 RNF26 DEF6 IPO4 CIMIP7 GPR155 TTLL2 VAV1 EBF1 TMTC1 LRP2BP SCG2 OR2J2 SSTR2 SIDT2 SLC35D3 SFXN1 BCL7B MDH1 CCDC69 IRF2 IFIT2 DLGAP2 DENND6B SLAIN1
ADM MRGPRX4 N4BP2 F2R HOXA7 C2 PARP14 HCST RGS21 ALDH7A1 KIF20B WDCP APOC3 PRR19 NEUROG2 TEKT5 LRCH4 USHBP1 GAMT LY6D NNAT PCYT2 ANKRD54 SUV39H1 RAB3IL1
HSD17B6 SPINT2 CTBP1 VENTX PLEKHS1 OR6C68 SRM TTC36 INSYN1 ARID3B DSG3 ITGA8 CDKN2AIP MLLT6 PIK3R1 COMMD4 SH3GL1 SLC6A6 PLA2G2F CHRM5 OLFML2B IL2RB HEMK1 ARID3A PHF20
ANKRD30A FNDC9 CCND2 SUB1 TBC1D25 PIK3CD SPINK9 MBD6 PDCD1 CLK4 TMUB1 SLC25A32 SUPT7L MAGEB4 ZNF414 IPO5 BSX LY6G5B C2CD4C ADGRA3 HMBS CCR6 USP21 TSPYL6 ZP2
UBASH3B METTL23 ZNF740 MPZL3 GCKR ISOC2 TULP1 MAPK6 GALNT9 MRO KNDC1 GPT2 ILDR1 SLC35G3 ZMYM6 EGFL8 RGL2 GRINA CAPZA1 TSPO CNKSR1 LGR5 AKAP8 NCDN GPR39
KLHDC4 TNFRSF10A PRAMEF14 EPHA10 DRC12 SELENOT TNFSF14 S100A8 ATXN7 PASK ECE1 HIP1R CCER2 TREML4 CILK1 BBC3 NLRP12 FABP3 SERTAD3 B3GNT3 SPMIP5 ASPHD1 MTDH EME2 SLC19A2
KLK11 FAM162A SLC18A1 OIT3 FAM167B MTHFD2 CABP1 LRRC42 MTERF4 ANK2 SLC4A5 FUT7 PRDX6 CTDSPL2 YDJC NR1D1 CCNL2 ADRA1B PEX12 SCAF8 ROR2 MTIF3 ASIC4 ASAH2 SEBOX
SLC9B2 ZPBP2 RHOB CHST14 ALKBH1 CSTPP1 CSNK1G2 ATP1A2 GNG5 NLN KLK6 LDLRAD4 GPR137 FH GAA OR6C4 CDK10 AIMP2 PHGR1 IFT122 SCO2 TPK1 ERP27 KRTAP10-1 TECPR2
ZC3H10 ECEL1 DCTD TAC3 OR1C1 SLC6A8 ZNF445 FANCL ODC1 NAGLU CHST11 MMACHC CYP11A1 TXNDC15 SOCS4 AZU1 PROKR2 LACTB2 FBXO24 SELENOK ZNF691 CNDP1 ARHGAP15 CD37 DAZAP1
NECTIN1 PLEKHO1 STK32B EIF4EBP2 IL36G GNRH2 TSGA13 OR2Z1 PID1 NCOR2 ADAMTS13 ZNF560 KIR2DL4 SERTAD4 SLC9A8 ACADS IRF4 PRB2 GLS SLC34A1 CRB2 RUNX3 PSME1 RAB40B GOLGB1
SRRM5 MCOLN1 CENPO TICAM1 GPT XPR1 CELA2A CEACAM6 DENND1C VAPA MICOS13 MRPL52 BEND7 IL24 PTPN21 CEP57 UQCR11 LEFTY1 PPP1R16B SLC45A1 PCSK1 HORMAD1 RNF183 COX19 NEU2
PKP3 FAS PLEKHH1 TTC23 PBK SMIM20 RGS3 MAPK1IP1L GGACT HHEX KRTAP10-11 ZNF662 ZNF408 PEX39 GLUL SPOCD1 CHST4 SLX9 PLXNA2 DUSP22 AKR1A1 WDR20 ZNF621 LITAF UBE2T
HUS1B CCDC47 NACAD CACNA2D2 PGAM4 FAM131C H1-7 SENP7 PIEZO1 NAT1 AIFM2 SCN11A ZNF398 ZNF623 MDM4 ZSCAN9 MPEG1 LAT CD19 DPY19L1 TMEM229A ASPHD2 UCKL1 CMKLR1 TNFRSF10D
DEFA6 GPR6 ATF5 SRC TNFSF13 SPARC TMT1A PDE4A TMEM222 CCNT1 ZBED8L PLPPR4 ADM5 FANCI RAB40A CAPN12 HID1 KCNB2 FANCD2 AAGAB SPMIP3 TAS1R1 HELT OR10A4 SLCO2B1
BLTP1 INPP5B ABCC3 OR5J2 RP9 UNC5C AKAP1 DNAJC1 FAHD2B PMCH ATP6V0A2 TMPRSS13 DCPS PET117 EMC6 OR2V1 GPR37L1 PTP4A2 NUCB1 RELL2 MASP2 RAD18 KLHL40 RAB20 FAM174A
ZNF208 ZDHHC24 GTPBP8 BRINP2 ZFAT CHAC1 ATN1 HOXD13 KCNK16 NRN1L PRR3 TMEM59L ZBTB44 COL16A1 TMEM50B RYR1 TAF3 TF ZNF384 CIRBP CCDC97 THY1 NBEAL2 GJA1 NUDT10
CHRNB1 BCL9 DMBX1 SLCO4A1 MLKL IGLL1 EXOC7 FAM13A ING1 FKBP8 MAP2K7 SLITRK6 IGSF9 ALS2CL XRRA1 PPM1N KAT14 PPP1R13L HSF2 FICD FAM168B TSPAN11 SFXN2 SMIM15 STK17B
MBNL1 DNAAF5 SRI RNASEH2A LRRC27 ABTB1 CFAP144 LAMB2 CCDC32 OR4F15 DENND2A SMIM14 PSD4 BEGAIN OLFML3 RFWD3 IL17C HMGXB4 RNASEH2C TMA7 TSSK4 OR1D5 IFNA21 HLA-DOB GALNT4
SUSD2 PPM1B KATNAL2 KLHL34 GJA9 WRAP53 RAP1A PIGF RNASEH2B AP1M1 NFATC2IP ZBTB1 FLI1 PPCS SLC6A1 COQ6 IFITM2 EDARADD ZBTB7C PPCDC ADRA2B FSCN1 SLC35D1 CCR4 LRRC30
RWDD2B CHID1 GGN ST6GALNAC4 UBE2E1 SHB TRIM21 GTF2I GFM2 HOXA2 KIAA2013 JUNB SFMBT2 SCARA5 C14orf119 H1-6 CD74 ZNF513 ST6GALNAC6 CLIC3 TMEM216 LRRC23 CHSY1 RIPK3 MMD
HCCS ADARB1 FBXO11 COA3 TP53I3 PSEN2 LPCAT1 TAS2R9 SMTN WWC1 MPZL2 FOXP3 PLSCR3 GAREM2 HNRNPA0 TMEM68 KIF27 GON7 HHIP PAK2 ALDOC PINX1 MYBPC1 HSPA12B RCBTB2
FIBIN KCNK1 ABHD11 ABAT AMMECR1L DDX19B SDHAF2 SULT1C2 KIAA1217 TRIM15 APOBR CACNA1F TADA2B FRAT2 NOS3 ATP2C2 CTBP2 IKBKG WNT7A SLX4 PON2 TSC22D4 NABP2 TMSB4X C1orf162
PROCA1 RSPH9 NTRK2 CYP2E1 AKR7A2 TTLL4 ANKRD13B PHKG1 RBFOX3 MRFAP1 PDSS1 FGD2 TUBG2 IFT80 C12orf42 AMN OTUD7A YJEFN3 GRIN2A CLTB ANKRD42 ARHGEF35 CPAMD8 OR2T8 EED
ZFYVE28 CCDC144A WDR59 S100A5 CFAP91 DOK3 SGPP1 CAVIN1 PROZ RASL10A FAAP100 CAB39 NPPA DARS2 MINAR2 FANCA FMNL1 SIRT4 CXorf66 MECP2 TMUB2 PAGR1 SLC9A3 ZSCAN2 SUPT20H
TUBB4A NAT16 POU2F2 GARIN4 FRMD3 SLF2 EXOG CACNA2D1 RNF224 PRRG2 GTPBP2 SLC30A4 ABHD4 KMT2A MVB12A GK2 MRPS17 IKZF3 ENPP1 MIPEP ADRM1 PGLS KCTD9 MTA2 TSSK3
HOXC8 PYM1 SLC25A1 LAG3 DLX4 CEBPA RBFOX1 PTTG1IP DTD1 RAC3 MERTK OCM2 OSGEPL1 TRMT61A LIMS2 KLHL38 SCO1 TUBB3 ZNF496 OR7C2 TOB2 IGLON5 ABHD15 LGI1 CEP55
ANXA9 COX10 CDK3 SNRPA AJUBA LEO1 ZNF594 TMEM92 FCN1 ARHGAP23 FAM81B PIGR OR2T35 NKTR OSR1 PAPOLA DYNLT2B MRPS15 SDHA PPEF2 MAPKAPK5 TMPRSS5 HNRNPA2B1 INSL3 CLDN23
HSPA14 OR4N5 FXYD6 ZNF584 C15orf62 PLBD2 FGD5 GDF11 TNFRSF19 FLYWCH2 NHERF4 LCNL1 KRT71 SLC22A7 ZNF551 CCDC124 TXK PDCD6 LTB CLDN3 C22orf39 ADH7 RIPOR3 KCNS2 OR4K15
COL11A2 CAP2 CDH24 PCDH11X STOM TPST1 IL23A PAPSS2 TBL1XR1 CYB561D1 SEPTIN10 CFAP206 CSDC2 TADA1 AGBL3 CALM3 ATP11A GNMT ITPR3 APRT SPNS2 WDR89 MBOAT7 PAXIP1 IYD
DCK ZCCHC17 PDGFB C16orf86 SNX6 ATXN7L3 PTDSS1 PNRC2 CYTH2 GLUD1 IKBKB WIZ DNAH1 SLC3A1 RAMP2 NEK6 UXS1 CLEC4A MFSD6 DEPP1 HEATR5B
